Organism: Homo sapiens
Source: Harmonizome dataset Pathway Commons Protein-Protein Interactions
Set type: interacting protein
Association: protein-protein associations from low-throughput or high-throughput protein-protein interaction data
Measurement: association by data aggregation

Genes (51):
AR ATN1 ATXN3 BCAP31 BCL2L1 BID BIRC3 CARD16 CARD17P CARD8 CASP10 CASP14 CASP2 CASP3 CASP4 CASP5 CASP8 CAST CDK11A CDK11B CEBPB EGFR FGF2 HTT IL18
IL1A IL1B IL1R2 IL33 IL37 LMNA MAPT NEDD4 NFE2L2 NLRC4 NLRP1 NOD1 NOD2 PAK1 PARP1 PLA2G4A PLA2G4B PRKN PSEN1 PSEN2 PYCARD RIPK2 TFAP2A TIRAP TRAF2
UBC

Set: CASP1
caspase 1, apoptosis-related cysteine peptidase. This gene encodes a protein which is a member of the cysteine-aspartic acid protease (caspase) family. Sequential activation of caspases plays a central role in the execution-phase of cell apoptosis. Caspases exist as inactive proenzymes which undergo proteolytic processing at conserved aspartic residues to produce 2 subunits, large and small, that dimerize to form the active enzyme. This gene was identified by its ability to proteolytically cleave and activate the inactive precursor of interleukin-1, a cytokine involved in the processes such as inflammation, septic shock, and wound healing. This gene has been shown to induce cell apoptosis and may function in various developmental stages. Studies of a similar gene in mouse suggest a role in the pathogenesis of Huntington disease. Alternative splicing results in transcript variants encoding distinct isoforms. [provided by RefSeq, Mar 2012] (NCBI Entrez Gene Database, 834)
Link: http://www.ncbi.nlm.nih.gov/gene/834
